Organism: Homo sapiens
Source: TFLink, small- and large-scale evidence (part 1 of 5)

Targets (17518):
A1BG, A1CF, A2M, A2ML1, A3GALT2, A4GALT, AAAS, AACS, AADAC, AADACL2, AADACL3, AADAT, AAGAB, AAK1, AAMDC, AAMP, AANAT, AAR2, AARD, AARS1, AARS2, AARSD1, AASDH, AASDHPPT, AASS,
AATF, ABAT, ABCA1, ABCA10, ABCA12, ABCA13, ABCA2, ABCA3, ABCA4, ABCA5, ABCA6, ABCA7, ABCA8, ABCA9, ABCB1, ABCB10, ABCB11, ABCB4, ABCB5, ABCB6, ABCB7, ABCB8, ABCB9, ABCC1, ABCC10,
ABCC11, ABCC12, ABCC2, ABCC3, ABCC4, ABCC5, ABCC6, ABCC8, ABCC9, ABCD1, ABCD2, ABCD3, ABCD4, ABCE1, ABCF1, ABCF2, ABCF3, ABCG1, ABCG2, ABCG4, ABCG5, ABCG8, ABHD1, ABHD10, ABHD11,
ABHD12, ABHD12B, ABHD13, ABHD14A, ABHD14A-ACY1, ABHD14B, ABHD15, ABHD16A, ABHD17A, ABHD17B, ABHD17C, ABHD18, ABHD2, ABHD3, ABHD4, ABHD5, ABHD6, ABHD8, ABI1, ABI2, ABI3, ABI3BP, ABITRAM, ABL1, ABL2,
ABLIM1, ABLIM2, ABLIM3, ABR, ABRA, ABRACL, ABRAXAS1, ABRAXAS2, ABT1, ABTB1, ABTB2, ABTB3, ACAA1, ACAA2, ACACA, ACACB, ACAD10, ACAD11, ACAD8, ACAD9, ACADL, ACADM, ACADS, ACADSB, ACADVL,
ACAN, ACAP1, ACAP2, ACAP3, ACAT1, ACAT2, ACBD3, ACBD4, ACBD5, ACBD6, ACBD7, ACCS, ACD, ACE, ACER1, ACER2, ACER3, ACHE, ACIN1, ACKR1, ACKR2, ACKR3, ACKR4, ACKR5, ACLY,
ACMSD, ACO1, ACO2, ACOD1, ACOT1, ACOT11, ACOT12, ACOT13, ACOT2, ACOT6, ACOT7, ACOT8, ACOT9, ACOX1, ACOX2, ACOX3, ACOXL, ACP1, ACP2, ACP3, ACP5, ACP6, ACP7, ACR, ACRBP,
ACRV1, ACSBG1, ACSBG2, ACSF2, ACSF3, ACSL1, ACSL3, ACSL4, ACSL5, ACSL6, ACSM1, ACSM3, ACSM4, ACSM5, ACSM6, ACSS1, ACSS2, ACSS3, ACTA1, ACTA2, ACTB, ACTBL2, ACTC1, ACTG1, ACTG2,
ACTL6A, ACTL6B, ACTL7B, ACTL8, ACTMAP, ACTN1, ACTN2, ACTN3, ACTN4, ACTR10, ACTR1A, ACTR1B, ACTR2, ACTR3, ACTR3B, ACTR3C, ACTR5, ACTR6, ACTR8, ACTRT2, ACTRT3, ACVR1, ACVR1B, ACVR1C, ACVR2A,
ACVR2B, ACVRL1, ACY1, ACY3, ACYP1, ACYP2, ADA, ADA2, ADAD1, ADAD2, ADAM10, ADAM11, ADAM12, ADAM15, ADAM17, ADAM18, ADAM19, ADAM20, ADAM22, ADAM23, ADAM28, ADAM29, ADAM30, ADAM32, ADAM8,
ADAM9, ADAMDEC1, ADAMTS1, ADAMTS10, ADAMTS12, ADAMTS13, ADAMTS14, ADAMTS15, ADAMTS16, ADAMTS17, ADAMTS18, ADAMTS19, ADAMTS20, ADAMTS3, ADAMTS4, ADAMTS5, ADAMTS6, ADAMTS7, ADAMTS8, ADAMTS9, ADAMTSL1, ADAMTSL2, ADAMTSL3, ADAMTSL4, ADAMTSL5,
ADAP1, ADAP2, ADAR, ADARB1, ADARB2, ADAT1, ADAT2, ADAT3, ADCK1, ADCK2, ADCK5, ADCY1, ADCY10, ADCY2, ADCY3, ADCY4, ADCY5, ADCY6, ADCY7, ADCY8, ADCY9, ADCYAP1, ADCYAP1R1, ADD1, ADD2,
ADD3, ADGB, ADGRA1, ADGRA2, ADGRA3, ADGRB1, ADGRB2, ADGRB3, ADGRD1, ADGRD2, ADGRE1, ADGRE2, ADGRE3, ADGRE5, ADGRF1, ADGRF2P, ADGRF3, ADGRF4, ADGRF5, ADGRG1, ADGRG2, ADGRG3, ADGRG5, ADGRG6, ADGRG7,
ADGRL1, ADGRL2, ADGRL3, ADGRL4, ADGRV1, ADH1B, ADH1C, ADH4, ADH5, ADH7, ADHFE1, ADI1, ADIG, ADIPOQ, ADIPOR1, ADIPOR2, ADIRF, ADISSP, ADK, ADM, ADM2, ADM5, ADNP, ADNP2, ADO,
ADORA1, ADORA2A, ADORA2B, ADORA3, ADPGK, ADPRH, ADPRHL1, ADPRM, ADPRS, ADRA1A, ADRA1B, ADRA1D, ADRA2A, ADRA2B, ADRA2C, ADRB1, ADRB2, ADRM1, ADSL, ADSS1, ADSS2, ADTRP, AEBP1, AEBP2, AEN,
AFAP1, AFAP1L1, AFAP1L2, AFDN, AFF1, AFF2, AFF3, AFF4, AFG1L, AFG2A, AFG2B, AFG3L2, AFM, AFMID, AFP, AFTPH, AGA, AGAP1, AGAP2, AGAP3, AGAP4, AGBL1, AGBL2, AGBL3, AGBL5,
AGER, AGFG1, AGFG2, AGGF1, AGK, AGL, AGMAT, AGMO, AGO1, AGO2, AGO3, AGO4, AGPAT1, AGPAT2, AGPAT3, AGPAT4, AGPAT5, AGPS, AGR2, AGR3, AGRN, AGRP, AGT, AGTPBP1, AGTR1,
AGTRAP, AGXT, AGXT2, AHCTF1, AHCY, AHCYL1, AHCYL2, AHDC1, AHI1, AHNAK, AHNAK2, AHR, AHRR, AHSA1, AHSA2P, AHSP, AICDA, AIDA, AIF1, AIF1L, AIFM1, AIFM2, AIG1, AIM2, AIMP1,
AIMP2, AIP, AIPL1, AIRE, AIRIM, AJAP1, AJM1, AJUBA, AK1, AK2, AK3, AK4, AK5, AK6, AK7, AK8, AK9, AKAP1, AKAP10, AKAP11, AKAP12, AKAP13, AKAP17A, AKAP19, AKAP3,
AKAP5, AKAP6, AKAP7, AKAP8, AKAP8L, AKAP9, AKIP1, AKIRIN1, AKIRIN2, AKNA, AKNAD1, AKR1A1, AKR1B1, AKR1B10, AKR1B15, AKR1C1, AKR1C2, AKR1C3, AKR1C4, AKR1D1, AKR1E2, AKR7A2, AKR7A3, AKT1, AKT1S1,
AKT2, AKT3, AKTIP, ALAD, ALAS1, ALAS2, ALB, ALCAM, ALDH16A1, ALDH18A1, ALDH1A1, ALDH1A2, ALDH1A3, ALDH1B1, ALDH1L1, ALDH1L2, ALDH2, ALDH3A1, ALDH3A2, ALDH3B1, ALDH3B2, ALDH4A1, ALDH5A1, ALDH6A1, ALDH7A1,
ALDH9A1, ALDOA, ALDOC, ALG1, ALG10, ALG10B, ALG11, ALG12, ALG13, ALG14, ALG1L1P, ALG1L2, ALG2, ALG3, ALG5, ALG6, ALG8, ALG9, ALK, ALKAL1, ALKAL2, ALKBH1, ALKBH2, ALKBH3, ALKBH4,
ALKBH5, ALKBH6, ALKBH7, ALKBH8, ALLC, ALMS1, ALOX12, ALOX12B, ALOX15, ALOX15B, ALOX5, ALOX5AP, ALOXE3, ALPG, ALPK1, ALPK2, ALPK3, ALPL, ALS2, ALS2CL, ALX1, ALX3, ALX4, ALYREF, AMACR,
AMBP, AMBRA1, AMD1, AMDHD1, AMDHD2, AMER1, AMER3, AMFR, AMH, AMHR2, AMIGO1, AMIGO2, AMIGO3, AMMECR1, AMMECR1L, AMN, AMN1, AMOT, AMOTL1, AMOTL2, AMPD1, AMPD2, AMPD3, AMPH, AMT,
AMTN, AMY2B, AMZ1, AMZ2, ANAPC1, ANAPC10, ANAPC11, ANAPC13, ANAPC15, ANAPC16, ANAPC2, ANAPC4, ANAPC5, ANAPC7, ANG, ANGEL1, ANGEL2, ANGPT1, ANGPT2, ANGPT4, ANGPTL1, ANGPTL2, ANGPTL3, ANGPTL4, ANGPTL5,
ANGPTL6, ANGPTL7, ANGPTL8, ANK1, ANK2, ANK3, ANKAR, ANKDD1A, ANKDD1B, ANKEF1, ANKFN1, ANKFY1, ANKH, ANKHD1, ANKHD1-EIF4EBP3, ANKIB1, ANKK1, ANKLE1, ANKLE2, ANKMY1, ANKMY2, ANKRA2, ANKRD1, ANKRD10, ANKRD11,
ANKRD12, ANKRD13A, ANKRD13B, ANKRD13C, ANKRD13C-DT, ANKRD13D, ANKRD16, ANKRD17, ANKRD18A, ANKRD18B, ANKRD2, ANKRD20A4P, ANKRD20A8P, ANKRD22, ANKRD23, ANKRD24, ANKRD26, ANKRD27, ANKRD28, ANKRD29, ANKRD30A, ANKRD31, ANKRD33, ANKRD33B, ANKRD34A,
ANKRD34B, ANKRD35, ANKRD36, ANKRD36B, ANKRD36C, ANKRD37, ANKRD39, ANKRD40, ANKRD40CL, ANKRD42, ANKRD44, ANKRD46, ANKRD49, ANKRD50, ANKRD52, ANKRD53, ANKRD54, ANKRD55, ANKRD6, ANKRD60, ANKRD62, ANKRD63, ANKRD65, ANKRD7, ANKRD9,
ANKS1A, ANKS1B, ANKS3, ANKS4B, ANKS6, ANKUB1, ANKZF1, ANLN, ANO1, ANO10, ANO2, ANO3, ANO4, ANO5, ANO6, ANO7, ANO8, ANO9, ANP32A, ANP32B, ANP32D, ANP32E, ANPEP, ANTKMT, ANTXR1,
ANTXR2, ANTXRL, ANXA1, ANXA11, ANXA13, ANXA2, ANXA2R, ANXA3, ANXA4, ANXA5, ANXA6, ANXA7, ANXA8, ANXA8L1, ANXA9, AOAH, AOC1, AOC2, AOC3, AOPEP, AOX1, AP1AR, AP1B1, AP1G1, AP1G2,
AP1M1, AP1M2, AP1S1, AP1S2, AP1S3, AP2A1, AP2A2, AP2B1, AP2M1, AP2S1, AP3B1, AP3B2, AP3D1, AP3M1, AP3M2, AP3S1, AP3S2, AP4B1, AP4E1, AP4M1, AP4S1, AP5B1, AP5M1, AP5S1, AP5Z1,
APAF1, APBA1, APBA2, APBA3, APBB1, APBB1IP, APBB2, APBB3, APC, APC2, APCDD1, APCDD1L, APEH, APELA, APEX1, APEX2, APH1A, APH1B, API5, APIP, APLF, APLN, APLP1, APLP2, APMAP,
APOA1, APOA2, APOA5, APOB, APOBEC3A, APOBEC3B, APOBEC3C, APOBEC3D, APOBEC3F, APOBEC3G, APOBEC3H, APOBEC4, APOBR, APOC1, APOC2, APOC3, APOC4, APOD, APOE, APOL1, APOL2, APOL3, APOL4, APOL6, APOLD1,
APOM, APOO, APOOL, APP, APPBP2, APPL1, APPL2, APRT, APTX, AQP1, AQP10, AQP11, AQP3, AQP4, AQP5, AQP6, AQP7, AQP9, AQR, AR, ARAF, ARAP1, ARAP2, ARAP3, ARB2A,
ARC, ARCN1, AREG, AREL1, ARF1, ARF3, ARF4, ARF5, ARF6, ARFGAP1, ARFGAP2, ARFGAP3, ARFGEF1, ARFGEF2, ARFGEF3, ARFIP1, ARFIP2, ARFRP1, ARG1, ARG2, ARGLU1, ARHGAP1, ARHGAP10, ARHGAP11A, ARHGAP11B,
ARHGAP12, ARHGAP15, ARHGAP17, ARHGAP18, ARHGAP19, ARHGAP20, ARHGAP21, ARHGAP22, ARHGAP23, ARHGAP24, ARHGAP25, ARHGAP26, ARHGAP27, ARHGAP28, ARHGAP29, ARHGAP30, ARHGAP31, ARHGAP32, ARHGAP33, ARHGAP35, ARHGAP36, ARHGAP39, ARHGAP4, ARHGAP40, ARHGAP42,
ARHGAP44, ARHGAP45, ARHGAP5, ARHGAP6, ARHGAP8, ARHGAP9, ARHGDIA, ARHGDIB, ARHGDIG, ARHGEF1, ARHGEF10, ARHGEF10L, ARHGEF11, ARHGEF12, ARHGEF15, ARHGEF16, ARHGEF17, ARHGEF18, ARHGEF19, ARHGEF2, ARHGEF25, ARHGEF26, ARHGEF28, ARHGEF3, ARHGEF33,
ARHGEF37, ARHGEF38, ARHGEF39, ARHGEF4, ARHGEF40, ARHGEF5, ARHGEF6, ARHGEF7, ARHGEF9, ARID1A, ARID1B, ARID2, ARID3A, ARID3B, ARID3C, ARID4A, ARID4B, ARID5A, ARID5B, ARIH1, ARIH2, ARIH2OS, ARK2C, ARK2N, ARL1,
ARL10, ARL11, ARL13A, ARL13B, ARL14, ARL14EP, ARL14EPL, ARL15, ARL16, ARL17A, ARL2, ARL2-SNX15, ARL2BP, ARL3, ARL4A, ARL4C, ARL4D, ARL5A, ARL5B, ARL6, ARL6IP1, ARL6IP4, ARL6IP5, ARL6IP6, ARL8A,
ARL8B, ARLN, ARMC1, ARMC10, ARMC12, ARMC2, ARMC3, ARMC5, ARMC6, ARMC7, ARMC8, ARMC9, ARMCX1, ARMCX2, ARMCX3, ARMCX4, ARMCX5, ARMCX6, ARMH1, ARMH2, ARMH3, ARMH4, ARNT, ARNT2, ARPC1A,
ARPC1B, ARPC2, ARPC3, ARPC4, ARPC4-TTLL3, ARPC5, ARPC5L, ARPIN, ARPIN-AP3S2, ARPP19, ARPP21, ARRB1, ARRB2, ARRDC1, ARRDC2, ARRDC3, ARRDC4, ARRDC5, ARSA, ARSB, ARSD, ARSF, ARSG, ARSI, ARSJ,
ARSK, ARSL, ART1, ART3, ART4, ART5, ARTN, ARV1, ARVCF, ARX, AS3MT, ASAH1, ASAH2, ASAH2B, ASAP1, ASAP2, ASAP3, ASB1, ASB10, ASB11, ASB13, ASB14, ASB16, ASB18, ASB2,
ASB3, ASB4, ASB5, ASB6, ASB7, ASB8, ASB9, ASCC1, ASCC2, ASCC3, ASCL1, ASCL2, ASCL4, ASCL5, ASDURF, ASF1A, ASF1B, ASGR1, ASGR2, ASH1L, ASH2L, ASIC1, ASIC2, ASIC3, ASIP,
ASL, ASMTL, ASNS, ASNSD1, ASPA, ASPDH, ASPG, ASPH, ASPHD1, ASPHD2, ASPM, ASPNAT, ASPSCR1, ASRGL1, ASS1, ASTE1, ASTL, ASTN1, ASTN2, ASXL1, ASXL2, ASXL3, ASZ1, ATAD1, ATAD2,
ATAD2B, ATAD3A, ATAD3B, ATAD3C, ATAD5, ATAT1, ATCAY, ATE1, ATF1, ATF2, ATF3, ATF4, ATF5, ATF6, ATF6B, ATF7, ATF7-NPFF, ATF7IP, ATF7IP2, ATG10, ATG101, ATG12, ATG13, ATG14, ATG16L1,
ATG16L2, ATG2A, ATG2B, ATG3, ATG4A, ATG4B, ATG4C, ATG4D, ATG5, ATG7, ATG9A, ATG9B, ATIC, ATL1, ATL2, ATL3, ATM, ATMIN, ATN1, ATOH7, ATOH8, ATOSA, ATOSB, ATOX1, ATP10A,
ATP10B, ATP10D, ATP11A, ATP11B, ATP11C, ATP12A, ATP13A1, ATP13A2, ATP13A3, ATP13A4, ATP13A5, ATP1A1, ATP1A2, ATP1A3, ATP1A4, ATP1B1, ATP1B2, ATP1B3, ATP23, ATP2A1, ATP2A2, ATP2A3, ATP2B1, ATP2B2, ATP2B3,
ATP2B4, ATP2C1, ATP2C2, ATP4A, ATP4B, ATP5F1A, ATP5F1B, ATP5F1C, ATP5F1D, ATP5F1E, ATP5F1EP2, ATP5IF1, ATP5MC1, ATP5MC2, ATP5MC3, ATP5ME, ATP5MF, ATP5MF-PTCD1, ATP5MG, ATP5MJ, ATP5MK, ATP5PB, ATP5PD, ATP5PF, ATP5PO,
ATP6AP1, ATP6AP1L, ATP6AP2, ATP6V0A1, ATP6V0A2, ATP6V0A4, ATP6V0B, ATP6V0C, ATP6V0D1, ATP6V0D2, ATP6V0E1, ATP6V0E2, ATP6V1A, ATP6V1B1, ATP6V1B2, ATP6V1C1, ATP6V1C2, ATP6V1D, ATP6V1E1, ATP6V1E2, ATP6V1F, ATP6V1G1, ATP6V1G2, ATP6V1G2-DDX39B, ATP6V1G3,
ATP6V1H, ATP7A, ATP7B, ATP8A1, ATP8A2, ATP8B1, ATP8B2, ATP8B3, ATP8B4, ATP9A, ATP9B, ATPAF1, ATPAF2, ATPSCKMT, ATR, ATRAID, ATRIP, ATRN, ATRNL1, ATRX, ATXN1, ATXN10, ATXN1L, ATXN2, ATXN2L,
ATXN3, ATXN3L, ATXN7, ATXN7L1, ATXN7L2, ATXN7L3, ATXN7L3B, AUH, AUNIP, AUP1, AURKA, AURKAIP1, AURKB, AURKC, AUTS2, AVEN, AVIL, AVL9, AVP, AVPI1, AVPR1A, AVPR1B, AVPR2, AWAT2, AXDND1,
AXIN1, AXIN2, AXL, AZGP1, AZI2, AZIN1, AZIN2, AZU1, B2M, B3GALNT1, B3GALNT2, B3GALT4, B3GALT5, B3GALT6, B3GAT3, B3GLCT, B3GNT2, B3GNT3, B3GNT4, B3GNT5, B3GNT7, B3GNT8, B3GNT9, B4GALNT1, B4GALNT2,
B4GALNT3, B4GALNT4, B4GALT1, B4GALT2, B4GALT3, B4GALT4, B4GALT5, B4GALT6, B4GALT7, B4GAT1, B9D1, B9D2, BAALC, BABAM1, BABAM2, BACE1, BACE2, BACH1, BACH2, BAD, BAG1, BAG2, BAG3, BAG4, BAG5,
BAG6, BAHCC1, BAHD1, BAIAP2, BAIAP2L1, BAIAP2L2, BAIAP3, BAK1, BAMBI, BANF1, BANK1, BANP, BAP1, BAP18, BARD1, BARHL1, BARX2, BASP1, BATF, BATF2, BATF3, BAX, BAZ1A, BAZ1B, BAZ2A,
BAZ2B, BBC3, BBIP1, BBLN, BBOF1, BBOX1, BBS1, BBS10, BBS12, BBS2, BBS4, BBS5, BBS7, BBS9, BBX, BCAM, BCAN, BCAP29, BCAP31, BCAR1, BCAR3, BCAS1, BCAS2, BCAS3, BCAS4,
BCAT1, BCAT2, BCCIP, BCDIN3D, BCHE, BCKDHA, BCKDHB, BCKDK, BCL10, BCL11A, BCL11B, BCL2, BCL2A1, BCL2L1, BCL2L10, BCL2L11, BCL2L12, BCL2L13, BCL2L14, BCL2L15, BCL2L2, BCL3, BCL6, BCL6B, BCL7A,
BCL7B, BCL7C, BCL9, BCL9L, BCLAF1, BCLAF3, BCO1, BCO2, BCOR, BCORL1, BCR, BCS1L, BDH1, BDH2, BDKRB1, BDKRB2, BDNF, BDP1, BEAN1, BECN1, BECN2, BEGAIN, BEND3, BEND4, BEND5,
BEND6, BEND7, BEST1, BEST2, BEST3, BEST4, BET1, BET1L, BEX1, BEX2, BEX3, BEX4, BEX5, BFAR, BFSP1, BFSP2, BGLAP, BGN, BHLHA15, BHLHA9, BHLHE22, BHLHE23, BHLHE40, BHLHE41, BHMT,
BHMT2, BICC1, BICD1, BICD2, BICDL1, BICDL2, BICRA, BICRAL, BID, BIK, BIN1, BIN2, BIN3, BIRC2, BIRC3, BIRC5, BIRC6, BIRC7, BIRC8, BIVM, BIVM-ERCC5, BKGD, BLACE, BLCAP, BLID,
BLK, BLM, BLMH, BLNK, BLOC1S1, BLOC1S2, BLOC1S3, BLOC1S4, BLOC1S5, BLOC1S5-TXNDC5, BLOC1S6, BLTP1, BLTP2, BLTP3A, BLTP3B, BLVRA, BLVRB, BLZF1, BMAL1, BMAL2, BMERB1, BMF, BMI1, BMP1, BMP2,
BMP2K, BMP4, BMP5, BMP6, BMP7, BMP8A, BMP8B, BMPER, BMPR1A, BMPR1B, BMPR2, BMS1, BMX, BNC1, BNC2, BNIP1, BNIP2, BNIP3, BNIP3L, BNIP5, BNIPL, BOC, BOD1, BOD1L1, BOK,
BOLA1, BOLA2, BOLA3, BOLL, BOP1, BORA, BORCS5, BORCS6, BORCS7, BORCS7-ASMT, BORCS8, BPGM, BPHL, BPI, BPIFB1, BPIFB4, BPIFB6, BPNT1, BPNT2, BPTF, BRAF, BRAP, BRAT1, BRCA1, BRCA2,
BRCC3, BRD1, BRD10, BRD2, BRD3, BRD3OS, BRD4, BRD7, BRD8, BRD9, BRDT, BRF1, BRF2, BRI3, BRI3BP, BRICD5, BRINP1, BRINP2, BRINP3, BRIP1, BRIX1, BRK1, BRME1, BRMS1, BRMS1L,
BROX, BRPF1, BRPF3, BRSK1, BRSK2, BRWD1, BRWD3, BSCL2, BSDC1, BSG, BSN, BSPRY, BST1, BST2, BSX, BTAF1, BTBD1, BTBD10, BTBD16, BTBD17, BTBD18, BTBD19, BTBD2, BTBD3, BTBD6,
BTBD7, BTBD8, BTBD9, BTC, BTD, BTF3, BTF3L4, BTG1, BTG2, BTG3, BTG4, BTK, BTLA, BTN1A1, BTN2A1, BTN2A2, BTN3A1, BTN3A2, BTN3A3, BTNL2, BTNL3, BTNL8, BTNL9, BTRC, BUB1,
BUB1B, BUB3, BUD13, BUD23, BUD31, BYSL, BZW1, BZW2, C10orf105, C10orf143, C10orf53, C10orf55, C10orf62, C10orf67, C10orf71, C10orf90, C11orf16, C11orf21, C11orf24, C11orf42, C11orf52, C11orf65, C11orf68, C11orf71, C11orf86,
C11orf91, C11orf96, C11orf97, C11orf98, C12orf42, C12orf43, C12orf56, C12orf57, C12orf60, C12orf76, C13orf46, C14orf119, C14orf132, C14orf180, C14orf39, C14orf93, C15orf40, C15orf61, C15orf62, C16orf46, C16orf54, C16orf86, C16orf89, C16orf95, C17orf100,
C17orf107, C17orf113, C17orf58, C17orf67, C17orf75, C18orf21, C18orf32, C18orf54, C18orf63, C19orf12, C19orf18, C19orf25, C19orf33, C19orf38, C19orf44, C19orf47, C19orf48P, C19orf53, C19orf67, C19orf73, C19orf81, C19orf84, C1D, C1GALT1, C1GALT1C1,
C1GALT1C1L, C1orf105, C1orf116, C1orf122, C1orf141, C1orf146, C1orf159, C1orf162, C1orf167, C1orf174, C1orf198, C1orf21, C1orf210, C1orf216, C1orf226, C1orf232, C1orf35, C1orf50, C1orf52, C1orf53, C1orf54, C1orf56, C1orf74, C1orf87, C1QA,
C1QB, C1QBP, C1QC, C1QL1, C1QL3, C1QL4, C1QTNF1, C1QTNF12, C1QTNF2, C1QTNF3, C1QTNF3-AMACR, C1QTNF4, C1QTNF5, C1QTNF6, C1QTNF8, C1QTNF9, C1R, C1RL, C1S, C2, C20orf141, C20orf144, C20orf203, C20orf204, C20orf96,
C21orf58, C21orf91, C22orf15, C22orf23, C22orf31, C22orf39, C22orf42, C22orf46P, C2CD2, C2CD2L, C2CD3, C2CD4A, C2CD4B, C2CD4C, C2CD4D, C2CD5, C2orf15, C2orf42, C2orf66, C2orf68, C2orf69, C2orf72, C2orf76, C2orf78, C2orf80,
C2orf81, C2orf92, C3, C3AR1, C3orf18, C3orf36, C3orf38, C3orf49, C3orf52, C3orf62, C3orf70, C3orf80, C3orf85, C3orf86P, C4A, C4BPA, C4BPB, C4orf17, C4orf33, C4orf36, C4orf46, C4orf50, C4orf51, C4orf54, C5,
C5AR1, C5AR2, C5orf15, C5orf22, C5orf24, C5orf34, C5orf46, C5orf47, C5orf52, C5orf63, C5orf67, C6, C6orf118, C6orf120, C6orf132, C6orf136, C6orf141, C6orf15, C6orf163, C6orf47, C6orf52, C6orf58, C6orf62, C6orf89, C7,
C7orf25, C7orf57, C8G, C8orf33, C8orf34, C8orf44, C8orf48, C8orf58, C8orf74, C8orf76, C8orf82, C8orf88, C9, C9orf152, C9orf40, C9orf43, C9orf72, C9orf78, C9orf85, CA1, CA10, CA11, CA12, CA13, CA14,
CA2, CA3, CA4, CA5A, CA5B, CA8, CA9, CAAP1, CAB39, CAB39L, CABCOCO1, CABIN1, CABLES1, CABLES2, CABP1, CABP2, CABP4, CABP7, CABYR, CACFD1, CACHD1, CACNA1A, CACNA1C, CACNA1D, CACNA1E,
CACNA1F, CACNA1G, CACNA1H, CACNA1I, CACNA1S, CACNA2D1, CACNA2D2, CACNA2D3, CACNA2D4, CACNB1, CACNB2, CACNB3, CACNB4, CACNG1, CACNG2, CACNG3, CACNG4, CACNG5, CACNG6, CACNG7, CACNG8, CACTIN, CACUL1, CACYBP, CAD,
CADM1, CADM2, CADM3, CADM4, CADPS, CADPS2, CAGE1, CALB1, CALB2, CALCA, CALCB, CALCOCO1, CALCOCO2, CALCR, CALCRL, CALD1, CALHM1, CALHM2, CALHM3, CALHM4, CALHM5, CALHM6, CALM1, CALM2, CALM3,
CALML3, CALML4, CALML5, CALML6, CALN1, CALR, CALR3, CALU, CALY, CAMK1, CAMK1D, CAMK1G, CAMK2A, CAMK2B, CAMK2D, CAMK2G, CAMK2N1, CAMK2N2, CAMK4, CAMKK1, CAMKK2, CAMKMT, CAMKV, CAMLG, CAMP,
CAMSAP1, CAMSAP2, CAMSAP3, CAMTA1, CAMTA2, CAND1, CAND2, CANT1, CANX, CAP1, CAP2, CAPG, CAPN1, CAPN10, CAPN12, CAPN13, CAPN14, CAPN15, CAPN2, CAPN3, CAPN5, CAPN6, CAPN7, CAPN8, CAPN9,
CAPNS1, CAPRIN1, CAPRIN2, CAPS, CAPS2, CAPSL, CAPZA1, CAPZA2, CAPZA3, CAPZB, CARD10, CARD11, CARD14, CARD16, CARD17P, CARD18, CARD19, CARD6, CARD8, CARD9, CARF, CARHSP1, CARINH, CARM1, CARMIL1,
CARMIL2, CARMIL3, CARNMT1, CARS1, CARS2, CASC3, CASD1, CASK, CASKIN1, CASKIN2, CASP1, CASP10, CASP12, CASP14, CASP2, CASP3, CASP4, CASP5, CASP6, CASP7, CASP8, CASP9, CASQ1, CASQ2, CASR,
CASS4, CAST, CASTOR1, CASTOR2, CASTOR3P, CASZ1, CAT, CATIP, CATSPER1, CATSPER3, CATSPERB, CATSPERD, CATSPERE, CATSPERG, CATSPERH, CATSPERQ, CATSPERT, CAV1, CAV2, CAVIN1, CAVIN2, CAVIN3, CBARP, CBFA2T2, CBFA2T3,
CBFB, CBL, CBLB, CBLC, CBLIF, CBLL1, CBLN2, CBLN3, CBR1, CBR3, CBR4, CBX1, CBX2, CBX3, CBX4, CBX5, CBX6, CBX7, CBX8, CBY1, CBY2, CBY3, CC2D1A, CC2D1B, CC2D2A,
CC2D2B, CCAR1, CCAR2, CCBE1, CCDC102A, CCDC102B, CCDC106, CCDC107, CCDC110, CCDC112, CCDC117, CCDC12, CCDC120, CCDC121, CCDC122, CCDC124, CCDC125, CCDC126, CCDC127, CCDC13, CCDC134, CCDC136, CCDC137, CCDC138, CCDC14,
CCDC141, CCDC142, CCDC144A, CCDC144NL, CCDC146, CCDC148, CCDC149, CCDC15, CCDC150, CCDC152, CCDC154, CCDC157, CCDC158, CCDC159, CCDC163, CCDC167, CCDC169, CCDC17, CCDC170, CCDC171, CCDC174, CCDC175, CCDC177, CCDC178, CCDC179,
CCDC18, CCDC180, CCDC181, CCDC183, CCDC184, CCDC185, CCDC186, CCDC187, CCDC190, CCDC191, CCDC192, CCDC194, CCDC196, CCDC198, CCDC200, CCDC22, CCDC24, CCDC25, CCDC27, CCDC28A, CCDC28A-AS1, CCDC28B, CCDC3, CCDC30, CCDC32,
CCDC33, CCDC34, CCDC38, CCDC39, CCDC40, CCDC42, CCDC43, CCDC47, CCDC50, CCDC51, CCDC57, CCDC59, CCDC6, CCDC60, CCDC61, CCDC62, CCDC63, CCDC66, CCDC68, CCDC69, CCDC7, CCDC70, CCDC71, CCDC71L, CCDC73,
CCDC74A, CCDC74B, CCDC77, CCDC78, CCDC8, CCDC80, CCDC81, CCDC82, CCDC83, CCDC85A, CCDC85B, CCDC85C, CCDC86, CCDC87, CCDC88A, CCDC88B, CCDC88C, CCDC89, CCDC9, CCDC90B, CCDC91, CCDC92, CCDC93, CCDC97, CCDC9B,
CCER1, CCER2, CCHCR1, CCIN, CCK, CCKBR, CCL1, CCL11, CCL13, CCL14, CCL15, CCL15-CCL14, CCL16, CCL17, CCL18, CCL19, CCL2, CCL20, CCL21, CCL22, CCL23, CCL24, CCL25, CCL26, CCL27,
CCL28, CCL3, CCL3L1, CCL4, CCL4L1, CCL5, CCL7, CCL8, CCM2, CCM2L, CCN1, CCN2, CCN3, CCN4, CCN5, CCNA1, CCNA2, CCNB1, CCNB1IP1, CCNB2, CCNB3, CCNC, CCND1, CCND2, CCND3,
CCNDBP1, CCNE1, CCNE2, CCNF, CCNG1, CCNG2, CCNH, CCNI, CCNI2, CCNJ, CCNJL, CCNK, CCNL1, CCNL2, CCNO, CCNP, CCNQ, CCNT1, CCNT2, CCNY, CCNYL1, CCP110, CCPG1, CCR1, CCR10,
CCR2, CCR3, CCR4, CCR5, CCR7, CCR8, CCR9, CCRL2, CCS, CCSAP, CCSER1, CCSER2, CCT2, CCT3, CCT4, CCT5, CCT6A, CCT6B, CCT7, CCT8, CCZ1, CCZ1B, CD101, CD109, CD14,
CD151, CD160, CD163, CD163L1, CD164, CD164L2, CD177, CD180, CD19, CD1B, CD1C, CD1D, CD1E, CD2, CD200, CD200R1, CD200R1L, CD209, CD22, CD226, CD24, CD244, CD247, CD248, CD27,
CD274, CD276, CD28, CD2AP, CD2BP2, CD300A, CD300C, CD300E, CD300LB, CD300LD, CD300LF, CD300LG, CD302, CD320, CD33, CD34, CD36, CD37, CD38, CD3D, CD3E, CD3G, CD4, CD40, CD40LG,
CD44, CD46, CD47, CD48, CD5, CD52, CD53, CD55, CD58, CD59, CD5L, CD6, CD63, CD68, CD69, CD7, CD70, CD72, CD74, CD79A, CD79B, CD80, CD81, CD82, CD83,
CD84, CD86, CD8A, CD9, CD93, CD96, CD99, CD99L2, CDA, CDADC1, CDAN1, CDC123, CDC14A, CDC14B, CDC16, CDC20, CDC20B, CDC23, CDC25A, CDC25B, CDC25C, CDC26, CDC27, CDC34, CDC37,
CDC37L1, CDC40, CDC42, CDC42BPA, CDC42BPB, CDC42BPG, CDC42EP1, CDC42EP2, CDC42EP3, CDC42EP4, CDC42EP5, CDC42SE1, CDC42SE2, CDC45, CDC50A, CDC50B, CDC5L, CDC6, CDC7, CDC73, CDCA2, CDCA3, CDCA4, CDCA5, CDCA7,
CDCA7L, CDCA8, CDCP1, CDCP2, CDH1, CDH10, CDH11, CDH12, CDH13, CDH15, CDH16, CDH17, CDH18, CDH19, CDH2, CDH20, CDH22, CDH23, CDH24, CDH26, CDH3, CDH4, CDH5, CDH6, CDH7,
CDH8, CDH9, CDHR1, CDHR2, CDHR3, CDHR4, CDHR5, CDIN1, CDIP1, CDIPT, CDK1, CDK10, CDK11A, CDK11B, CDK12, CDK13, CDK14, CDK15, CDK16, CDK17, CDK18, CDK19, CDK2, CDK20, CDK2AP1,
CDK2AP2, CDK3, CDK4, CDK5, CDK5R1, CDK5R2, CDK5RAP1, CDK5RAP2, CDK5RAP3, CDK6, CDK7, CDK8, CDK9, CDKAL1, CDKL1, CDKL2, CDKL3, CDKL4, CDKL5, CDKN1A, CDKN1B, CDKN1C, CDKN2A, CDKN2AIP, CDKN2B,
CDKN2C, CDKN2D, CDKN3, CDNF, CDO1, CDON, CDPF1, CDR2, CDR2L, CDRT4, CDS1, CDS2, CDT1, CDV3, CDX1, CDYL, CDYL2, CEACAM1, CEACAM16, CEACAM18, CEACAM19, CEACAM20, CEACAM21, CEACAM3, CEACAM4,
CEACAM6, CEACAM7, CEACAM8, CEBPA, CEBPB, CEBPD, CEBPE, CEBPG, CEBPZ, CEBPZOS, CECR2, CELA1, CELA2A, CELA2B, CELF1, CELF2, CELF3, CELF4, CELF5, CELF6, CELSR1, CELSR2, CELSR3, CEMIP, CEMIP2,
CEMP1, CENATAC, CEND1, CENPA, CENPB, CENPBD1P, CENPC, CENPE, CENPF, CENPH, CENPI, CENPK, CENPL, CENPM, CENPN, CENPO, CENPP, CENPQ, CENPS, CENPS-CORT, CENPT, CENPU, CENPV, CENPW, CENPX,
CEP104, CEP112, CEP120, CEP126, CEP128, CEP131, CEP135, CEP15, CEP152, CEP162, CEP164, CEP170, CEP170B, CEP19, CEP192, CEP20, CEP250, CEP290, CEP295, CEP295NL, CEP350, CEP41, CEP43, CEP44, CEP55,
CEP57, CEP57L1, CEP63, CEP68, CEP70, CEP72, CEP76, CEP78, CEP83, CEP85, CEP85L, CEP89, CEP95, CEP97, CEPT1, CER1, CERCAM, CERK, CERKL, CERS1, CERS2, CERS3, CERS4, CERS5, CERS6,
CERT1, CES1, CES2, CES3, CES4A, CES5A, CETN2, CETN3, CETP, CFAP100, CFAP107, CFAP119, CFAP126, CFAP141, CFAP144, CFAP157, CFAP161, CFAP184, CFAP20, CFAP206, CFAP20DC, CFAP210, CFAP221, CFAP251, CFAP263,
CFAP276, CFAP298, CFAP298-TCP10L, CFAP299, CFAP300, CFAP36, CFAP410, CFAP418, CFAP43, CFAP44, CFAP45, CFAP46, CFAP52, CFAP53, CFAP54, CFAP57, CFAP58, CFAP61, CFAP65, CFAP68, CFAP69, CFAP70, CFAP73, CFAP74, CFAP77,
CFAP90, CFAP91, CFAP92, CFAP95, CFAP96, CFAP97, CFAP97D1, CFAP97D2, CFAP99, CFB, CFD, CFDP1, CFH, CFHR1, CFHR2, CFHR3, CFHR4, CFHR5, CFI, CFL1, CFL2, CFLAR, CFP, CFTR, CGA,
CGAS, CGB1, CGB2, CGB7, CGGBP1, CGN, CGNL1, CGREF1, CGRRF1, CH25H, CHAC1, CHAC2, CHAD, CHADL, CHAF1A, CHAF1B, CHAMP1, CHAT, CHCHD1, CHCHD10, CHCHD2, CHCHD3, CHCHD4, CHCHD5, CHCHD6,
CHCHD7, CHCT1, CHD1, CHD1L, CHD2, CHD3, CHD4, CHD5, CHD6, CHD7, CHD8, CHD9, CHDH, CHEK1, CHEK2, CHERP, CHFR, CHGA, CHGB, CHI3L1, CHI3L2, CHIC1, CHIC2, CHID1, CHIT1,
CHKA, CHKB, CHKB-CPT1B, CHL1, CHLSN, CHM, CHML, CHMP1A, CHMP1B, CHMP2A, CHMP2B, CHMP3, CHMP4A, CHMP4B, CHMP4C, CHMP5, CHMP6, CHMP7, CHN1, CHN2, CHODL, CHORDC1, CHP1, CHP2, CHPF,
CHPF2, CHPT1, CHRAC1, CHRD, CHRDL1, CHRDL2, CHRM1, CHRM2, CHRM3, CHRM4, CHRNA1, CHRNA2, CHRNA3, CHRNA4, CHRNA5, CHRNA6, CHRNA7, CHRNA9, CHRNB1, CHRNB2, CHRNB4, CHRND, CHRNE, CHRNG, CHST1,
CHST10, CHST11, CHST12, CHST13, CHST14, CHST15, CHST2, CHST3, CHST4, CHST6, CHST7, CHST8, CHSY1, CHSY3, CHTF18, CHTF8, CHTOP, CHUK, CHURC1, CHURC1-FNTB, CIAO1, CIAO2A, CIAO2B, CIAO3, CIAPIN1,
CIART, CIB1, CIB2, CIB3, CIB4, CIBAR1, CIC, CIDEA, CIDEB, CIDEC, CIITA, CILK1, CILP, CILP2, CIMAP1B, CIMAP1C, CIMAP1D, CIMAP2, CIMAP3, CIMIP1, CIMIP2A, CIMIP2B, CIMIP2C, CIMIP4, CIMIP5,
CIMIP6, CIMIP7, CINP, CIP2A, CIPC, CIRBP, CIROP, CIROZ, CIRSR, CISD1, CISD2, CISD3, CISH, CIT, CITED1, CITED2, CITED4, CIZ1, CKAP2, CKAP2L, CKAP4, CKAP5, CKB, CKLF, CKLF-CMTM1,
CKM, CKMT1A, CKMT2, CKS1B, CKS2, CLASP1, CLASP2, CLASRP, CLBA1, CLC, CLCA1, CLCA2, CLCA4, CLCC1, CLCF1, CLCN1, CLCN2, CLCN3, CLCN4, CLCN5, CLCN6, CLCN7, CLCNKB, CLDN1, CLDN10,
CLDN11, CLDN12, CLDN14, CLDN15, CLDN16, CLDN18, CLDN19, CLDN2, CLDN22, CLDN23, CLDN25, CLDN3, CLDN4, CLDN5, CLDN6, CLDN7, CLDN8, CLDND1, CLDND2, CLEC10A, CLEC12A, CLEC12B, CLEC14A, CLEC16A, CLEC17A,
CLEC18B, CLEC19A, CLEC1A, CLEC1B, CLEC20A, CLEC2B, CLEC2D, CLEC2L, CLEC3A, CLEC3B, CLEC4A, CLEC4C, CLEC4D, CLEC4E, CLEC4G, CLEC5A, CLEC6A, CLEC7A, CLEC9A, CLECL1, CLGN, CLHC1, CLIC1, CLIC2, CLIC3,
CLIC4, CLIC5, CLIC6, CLINT1, CLIP1, CLIP2, CLIP3, CLIP4, CLK1, CLK2, CLK3, CLK4, CLLU1, CLLU1-AS1, CLMB, CLMN, CLMP, CLN3, CLN5, CLN6, CLN8, CLNK, CLNS1A, CLOCK, CLP1,
CLPB, CLPP, CLPS, CLPSL1, CLPTM1, CLPTM1L, CLPX, CLRN1, CLRN2, CLRN3, CLSPN, CLSTN1, CLSTN2, CLSTN3, CLTA, CLTB, CLTC, CLTCL1, CLU, CLUH, CLUL1, CLVS1, CLXN, CLYBL, CMA1,
CMAS, CMBL, CMC1, CMC2, CMC4, CMIP, CMKLR1, CMKLR2, CMPK1, CMPK2, CMSS1, CMTM1, CMTM2, CMTM3, CMTM4, CMTM5, CMTM6, CMTM7, CMTM8, CMTR1, CMTR2, CMYA5, CNBD1, CNBD2, CNBP,
CNDP1, CNDP2, CNEP1R1, CNFN, CNGA1, CNGA3, CNGA4, CNGB1, CNGB3, CNIH1, CNIH2, CNIH3, CNIH4, CNKSR1, CNKSR2, CNKSR3, CNMD, CNN1, CNN2, CNN3, CNNM1, CNNM2, CNNM3, CNNM4, CNOT1,
CNOT10, CNOT11, CNOT12, CNOT2, CNOT3, CNOT4, CNOT6, CNOT6L, CNOT7, CNOT8, CNOT9, CNP, CNPPD1, CNPY1, CNPY2, CNPY3, CNPY4, CNR1, CNR2, CNRIP1, CNST, CNTD1, CNTFR, CNTLN, CNTN1,
CNTN2, CNTN3, CNTN4, CNTN5, CNTNAP1, CNTNAP2, CNTNAP4, CNTNAP5, CNTRL, CNTROB, COA1, COA3, COA4, COA5, COA6, COA7, COA8, COASY, COBL, COBLL1, COCH, COG1, COG2, COG3, COG4,
COG5, COG6, COG7, COG8, COIL, COL10A1, COL11A1, COL12A1, COL13A1, COL14A1, COL15A1, COL16A1, COL17A1, COL18A1, COL19A1, COL1A1, COL1A2, COL20A1, COL21A1, COL22A1, COL23A1, COL24A1, COL25A1, COL26A1, COL27A1,
COL28A1, COL2A1, COL3A1, COL4A1, COL4A2, COL4A3, COL4A4, COL4A5, COL4A6, COL5A1, COL5A2, COL5A3, COL6A1, COL6A2, COL6A3, COL6A5, COL6A6, COL7A1, COL8A1, COL8A2, COL9A1, COL9A2, COL9A3, COLEC10, COLEC11,
COLEC12, COLGALT1, COLGALT2, COLQ, COMMD1, COMMD10, COMMD2, COMMD3, COMMD3-BMI1, COMMD4, COMMD5, COMMD6, COMMD7, COMMD8, COMMD9, COMP, COMT, COMTD1, COP1, COPA, COPB1, COPB2, COPE, COPG1, COPG2,
COPRS, COPS2, COPS3, COPS4, COPS5, COPS6, COPS7A, COPS7B, COPS8, COPS9, COPZ1, COPZ2, COQ10A, COQ10B, COQ2, COQ3, COQ4, COQ5, COQ6, COQ7, COQ8A, COQ8B, COQ9, CORIN, CORO1A,
CORO1B, CORO1C, CORO2A, CORO2B, CORO6, CORO7, CORO7-PAM16, CORT, COTL1, COX10, COX11, COX14, COX15, COX16, COX17, COX18, COX19, COX20, COX4I1, COX4I2, COX5A, COX5B, COX6A1, COX6A2, COX6B1,
COX6B2, COX6C, COX7A1, COX7A2, COX7A2L, COX7B, COX7C, COX8A, COX8C, COXFA4, COXFA4L2, COXFA4L3, CP, CPA1, CPA3, CPA4, CPA5, CPA6, CPAMD8, CPAP, CPB1, CPD, CPE, CPEB1, CPEB2,
CPEB3, CPEB4, CPED1, CPLANE1, CPLANE2, CPLX1, CPLX2, CPLX3, CPLX4, CPM, CPN2, CPNE1, CPNE2, CPNE3, CPNE4, CPNE5, CPNE6, CPNE7, CPNE8, CPNE9, CPOX, CPPED1, CPQ, CPS1, CPSF1,
CPSF2, CPSF3, CPSF4, CPSF6, CPSF7, CPT1A, CPT1B, CPT1C, CPT2, CPTP, CPVL, CPXCR1, CPXM1, CPXM2, CPZ, CR1, CR1L, CR2, CRABP2, CRACD, CRACDL, CRACR2A, CRACR2B, CRADD, CRAMP1,
CRAT, CRB1, CRB2, CRB3, CRBN, CRCP, CREB1, CREB3, CREB3L1, CREB3L2, CREB3L3, CREB3L4, CREB5, CREBBP, CREBL2, CREBRF, CREBZF, CREG1, CREG2, CRELD1, CRELD2, CREM, CRHBP, CRHR1, CRHR2,
CRIM1, CRIP1, CRIP2, CRIP3, CRIPAK, CRIPT, CRIPTO, CRISP1, CRISP2, CRISP3, CRISPLD1, CRISPLD2, CRK, CRKL, CRLF1, CRLF2, CRLF3, CRLS1, CRMP1, CRNKL1, CROCC, CROCC2, CROT, CRP, CRPPA,
CRTAC1, CRTAM, CRTAP, CRTC1, CRTC2, CRTC3, CRY1, CRY2, CRYAB, CRYBA1, CRYBA2, CRYBA4, CRYBB1, CRYBB2, CRYBG1, CRYBG2, CRYBG3, CRYGC, CRYGN, CRYGS, CRYL1, CRYM, CRYZ, CRYZL1, CS,
CSAD, CSDC2, CSDE1, CSE1L, CSF1, CSF1R, CSF2, CSF2RA, CSF2RB, CSF3, CSF3R, CSGALNACT1, CSGALNACT2, CSH1, CSH2, CSHL1, CSK, CSKMT, CSMD1, CSMD2, CSMD3, CSN1S1, CSNK1A1, CSNK1A1L, CSNK1D,
CSNK1E, CSNK1G1, CSNK1G2, CSNK1G3, CSNK2A1, CSNK2A2, CSNK2A3, CSNK2B, CSPG4, CSPG5, CSPP1, CSRNP1, CSRNP2, CSRNP3, CSRP1, CSRP2, CST1, CST11, CST3, CST4, CST5, CST6, CST7, CST9, CST9L,
CSTA, CSTB, CSTF1, CSTF2, CSTF2T, CSTF3, CSTPP1, CT62, CT83, CTAGE1, CTBP1, CTBP2, CTBS, CTC1, CTCF, CTCFL, CTDNEP1, CTDP1, CTDSP1, CTDSP2, CTDSPL, CTDSPL2, CTF1, CTH, CTHRC1

Transcription factor: RELA (RELA proto-oncogene, NF-kB subunit)
